Set: Lentigo
Species: Homo sapiens
Database: Harmonizome dataset DisGeNET Gene-Disease Associations
Link: https://www.disgenet.org/browser/0/1/0/C0023321
Set type: disease
Association: gene-disease associations curated from genetic association studies
Measurement: genetic association by data aggregation from genome-wide association and other genetic association studies

Genes (18):
NRAS, HLA-G, STAT3, GSTM1, CDKN2A, SMNDC1, MC1R, PRAME, TYR, MEN1, FGF7, PRKAR1A, CCN1, EDN1, MSH2, KIT, MLH1, WNT1
